Organism: Drosophila melanogaster
Source: Gene Ontology annotations
Aspect: biological process
Evidence codes: IMP mutant phenotype; TAS traceable author statement

Genes annotated directly (4):
- dac (dachshund): involved in, TAS PMID:12679097
- Hr39 (Hormone receptor-like in 39): involved in, IMP PMID:18077584
- lz (lozenge): involved in, TAS PMID:12679097
- sp3 (spermathreecae): acts upstream of, IMP PMID:33256600

GO term: spermathecum morphogenesis
The process in which the anatomical structures of a spermathecum, a sperm storage organ, are generated and organized. Paired spermathecae lie at the anterior end of the insect uterus on the dorsal side. Each spermatheca consists of an oval shaped capsule, connected to the uterus by a spermathecal stalk.
Identifier: GO:0035211
Parent terms: is a animal organ morphogenesis
